Gene list: neuromast deposition (GO:0048885)
Species: Danio rerio
Database: FishEnrichr library GO Biological Process GeneRIF
Set type: genes linked to the term through PubMed papers that mention both

Genes (9):
pcsk5b fgf10a pcsk5a fgf3 prnpa sulf1 dusp6 lef1 192346
